Organism: Homo sapiens
Source: Harmonizome dataset HMDB Metabolites of Enzymes
Set type: metabolite
Association: protein-metabolite associations by manual literature curation
Measurement: association by literature curation

Genes (34):
- APOA1 (apolipoprotein A1)
- APOA4 (apolipoprotein A4)
- APOA5 (apolipoprotein A5)
- APOB (apolipoprotein B)
- APOC3 (apolipoprotein C3)
- APOE (apolipoprotein E)
- CD36 (CD36 molecule (CD36 blood group))
- CEL (carboxyl ester lipase)
- CES1 (carboxylesterase 1)
- CETP (cholesteryl ester transfer protein)
- CPT1A (carnitine palmitoyltransferase 1A)
- CPT1B (carnitine palmitoyltransferase 1B)
- CPT2 (carnitine palmitoyltransferase 2)
- DGAT1 (diacylglycerol O-acyltransferase 1)
- DGAT2 (diacylglycerol O-acyltransferase 2)
- LIPA (lipase A, lysosomal acid type)
- LIPC (lipase C, hepatic type)
- LIPE (lipase E, hormone sensitive type)
- LIPF (lipase F, gastric type)
- LIPG (lipase G, endothelial type)
- LPL (lipoprotein lipase)
- MGLL (monoglyceride lipase)
- MOGAT1 (monoacylglycerol O-acyltransferase 1)
- MOGAT2 (monoacylglycerol O-acyltransferase 2)
- MOGAT3 (monoacylglycerol O-acyltransferase 3)
- MTTP (microsomal triglyceride transfer protein)
- P4HB (prolyl 4-hydroxylase subunit beta)
- PLB1 (phospholipase B1)
- PNLIP (pancreatic lipase)
- PNLIPRP1 (pancreatic lipase related protein 1)
- PNLIPRP2 (pancreatic lipase related protein 2 (gene/pseudogene))
- PNPLA3 (patatin like domain 3, 1-acylglycerol-3-phosphate O-acyltransferase)
- PNPLA4 (patatin like domain 4, phospholipase and triacylglycerol lipase)
- SLC27A1 (solute carrier family 27 member 1)

Gene list: TG(18:2(9Z,12Z)/20:3n6/18:3(6Z,9Z,12Z))
Link: http://www.hmdb.ca/metabolites/HMDB52667
